Disease: Interstitial lung disease-nephrotic syndrome-epidermolysis bullosa syndrome
Species: Homo sapiens
Database: Orphanet rare diseases and associated genes
Description: A life-threatening multiorgan disorder which develops in the first months of life, presenting with respiratory distress and proteinuria in the nephrotic range, and leading to severe interstitial lung disease and renal failure. Some patients additionally display cutaneous alterations, ranging from blistering and skin erosions to an epidermolysis bullosa-like phenotype, with toe nail dystrophy and sparse hair.
Identifier: ORPHA:306504
Parent terms: is a Junctional epidermolysis bullosa; is a Disorder with multisystemic involvement and glomerulopathy; is a Genetic interstitial lung disease; is a Primary interstitial lung disease specific to childhood due to alveolar structure disorder

Associated genes (1):
- ITGA3 (integrin subunit alpha 3): disease-causing germline mutation(s) (loss of function), PMID:22512183
